Gene class: Pituitary gland - Macrophages (cell type enriched in tissue)
Species: Homo sapiens
Database: Human Protein Atlas

Genes (76):
- ADGRE1 (adhesion G protein-coupled receptor E1)
- ADORA3 (adenosine A3 receptor)
- AIF1 (allograft inflammatory factor 1)
- ALOX5 (arachidonate 5-lipoxygenase)
- C1orf162 (chromosome 1 open reading frame 162)
- C1QA (complement C1q A chain)
- C1QB (complement C1q B chain)
- C1QC (complement C1q C chain)
- C3AR1 (complement C3a receptor 1)
- CCR1 (C-C motif chemokine receptor 1)
- CD14 (CD14 molecule)
- CD163 (CD163 molecule)
- CD300A (CD300a molecule)
- CD300C (CD300c molecule)
- CD33 (CD33 molecule)
- CD53 (CD53 molecule)
- CD68 (CD68 molecule)
- CD86 (CD86 molecule)
- CR1 (complement C3b/C4b receptor 1 (Knops blood group))
- CYBB (cytochrome b-245 beta chain)
- EBI3 (Epstein-Barr virus induced 3)
- F13A1 (coagulation factor XIII A chain)
- FCER1G (Fc epsilon receptor Ig)
- FCGBP (Fc gamma binding protein)
- FCGR1A (Fc gamma receptor Ia)
- FCGR2A (Fc gamma receptor IIa)
- FCGR3A (Fc gamma receptor IIIa)
- FERMT3 (FERM domain containing kindlin 3)
- FGD2 (FYVE, RhoGEF and PH domain containing 2)
- FPR3 (formyl peptide receptor 3)
- GNA15 (G protein subunit alpha 15)
- GPR34 (G protein-coupled receptor 34)
- HAMP (hepcidin antimicrobial peptide)
- HAVCR2 (hepatitis A virus cellular receptor 2)
- HCK (HCK proto-oncogene, Src family tyrosine kinase)
- HCLS1 (hematopoietic cell-specific Lyn substrate 1)
- HRH2 (histamine receptor H2)
- IGSF21 (immunoglobin superfamily member 21)
- IL2RA (interleukin 2 receptor subunit alpha)
- ITGB2 (integrin subunit beta 2)
- LAIR1 (leukocyte associated immunoglobulin like receptor 1)
- LCP1 (lymphocyte cytosolic protein 1)
- LILRB2 (leukocyte immunoglobulin like receptor B2)
- LILRB3 (leukocyte immunoglobulin like receptor B3)
- LRRC25 (leucine rich repeat containing 25)
- MAFB (MAF bZIP transcription factor B)
- MRC1 (mannose receptor C-type 1)
- MS4A4A (membrane spanning 4-domains A4A)
- MS4A6A (membrane spanning 4-domains A6A)
- MS4A7 (membrane spanning 4-domains A7)
- MSR1 (macrophage scavenger receptor 1)
- NFAM1 (NFAT activating protein with ITAM motif 1)
- NPL (N-acetylneuraminate pyruvate lyase)
- PTAFR (platelet activating factor receptor)
- RASGRP4 (RAS guanyl releasing protein 4)
- RNASE6 (ribonuclease A family member 6)
- SCIMP (SLP adaptor and CSK interacting membrane protein)
- SIGLEC10 (sialic acid binding Ig like lectin 10)
- SIGLEC14 (sialic acid binding Ig like lectin 14)
- SIGLEC7 (sialic acid binding Ig like lectin 7)
- SIGLEC8 (sialic acid binding Ig like lectin 8)
- SIGLEC9 (sialic acid binding Ig like lectin 9)
- SIRPB2 (signal regulatory protein beta 2)
- SLA (Src like adaptor)
- SLC2A5 (solute carrier family 2 member 5)
- SLCO2B1 (solute carrier organic anion transporter family member 2B1)
- SPI1 (Spi-1 proto-oncogene)
- TBXAS1 (thromboxane A synthase 1)
- THEMIS2 (thymocyte selection associated family member 2)
- TIPE2 (TNF alpha induced protein 8 like 2)
- TLR8 (toll like receptor 8)
- TMEM150B (transmembrane protein 150B)
- TMEM176B (transmembrane protein 176B)
- TMIGD3 (transmembrane and immunoglobulin domain containing 3)
- TYROBP (transmembrane immune signaling adaptor TYROBP)
- VSIG4 (V-set and immunoglobulin domain containing 4)
